GO term: podocyte differentiation
Species: Gallus gallus
Database: Gene Ontology annotations
Description: The process in which a relatively unspecialized cell acquires specialized features of a glomerular visceral epithelial cell. A glomerular visceral epithelial cell is a specialized epithelial cell that contains 'feet' that interdigitate with the 'feet' of other glomerular epithelial cells.
Identifier: GO:0072112
Synonyms: glomerular visceral epithelial cell differentiation
Parent terms: is a renal filtration cell differentiation; is a glomerular epithelial cell differentiation
Child terms with annotated genes: podocyte development (4); metanephric podocyte differentiation (2)
Aspect: biological process
Evidence codes: IBA biological aspect of ancestor; IEA electronic annotation

Genes annotated directly (3):
- BASP1 (brain abundant membrane attached signal protein 1): involved in, IEA
- PROM1 (prominin 1): involved in, IEA
- PTPRO (protein tyrosine phosphatase, receptor type O): involved in, IBA; IEA

Further genes annotated to more specific terms (5):
- FGF2 (fibroblast growth factor 2)
- JAG1 (jagged canonical Notch ligand 1)
- MYO1E (myosin IE)
- NOTCH2 (notch 2)
- NPHS2 (NPHS2, podocin)
